immunodeficiency 48
Rattus norvegicus, Rat Genome Database disease ontology annotations

A T cell deficiency characterized by a selective T cell defect where circulating T cells exclusively express CD4, CD3, and T-cell receptor-alpha/beta and not CD8 on their surfaces that has material basis in homozygous or compound heterozygous mutation in the ZAP70 gene on chromosome 2q11.2.

Identifier: DOID:0111943
Synonyms: combined immunodeficiency due to ZAP70 deficiency; IMD48; selective T-cell defect; STCD; ZAP70-related SCID; ZAP70-related severe combined immunodeficiency
Parent terms: is a autosomal recessive disease; is a T cell deficiency; is a severe combined immunodeficiency
Evidence codes: ISO sequence orthology

Genes annotated directly (1):
- Zap70 (zeta chain of T cell receptor associated protein kinase 70): ISO from OMIM; ISO from ClinVar PMID:10574909
